Organism: Homo sapiens
Source: Enrichr library GlyGen Glycosylated Proteins 2022
Set type: proteins carrying a glycan
Resource: https://www.glygen.org/

Genes (15):
SPP1 GNPTG COL12A1 ANGPTL4 ANPEP ENPEP CD68 COL18A1 NID2 LAMP1 ITIH4 VCAN AGRN LTBP2 PODXL

Set: G88713AC
